neuron projection
Mus musculus, Gene Ontology annotations

A prolongation or process extending from a nerve cell, e.g. an axon or dendrite.

Identifier: GO:0043005
Synonyms: neuron process; neuron protrusion; neuronal cell projection
Parent terms: is a plasma membrane bounded cell projection
Child terms with annotated genes: axon (894); dendrite (874); stereocilium (73); neuron projection membrane (87); neuron projection terminus (244); neuron spine (254); rod spherule (3); kinocilium (13); neuron projection branch point (1); cell body fiber (11); dendritic tree (876); Lewy neurite (1); photoreceptor cell cilium (134); neuron projection cytoplasm (119); dendritic filopodium (5); growth cone lamellipodium (3); proximal neuron projection (5); growth cone filopodium (4)
Aspect: cellular component
Further genes annotated only to more specific terms: 1338
Evidence codes: IBA biological aspect of ancestor; IDA direct assay; IEA electronic annotation; IGI genetic interaction; IMP mutant phenotype; ISO sequence orthology; ISS sequence or structural similarity

Genes annotated directly (146):
- Abi1 (abl interactor 1): located in, IDA (part of hippocampal neuron) PMID:21795692
- Acot7 (acyl-CoA thioesterase 7): located in, IDA (part of neuron) PMID:11834298
- Adam21 (a disintegrin and metallopeptidase domain 21): located in, IDA (part of olfactory epithelium) PMID:16052496
- Ahcyl2 (S-adenosylhomocysteine hydrolase-like 2): located in, IDA PMID:19220705
- Ankrd27 (ankyrin repeat domain 27): is active in, IBA | located in, IDA PMID:19745841
- Anks1 (ankyrin repeat and SAM domain containing 1): located in, IDA PMID:17875921
- Ap3b2 (adaptor-related protein complex 3, beta 2 subunit): is active in, IDA PMID:15537701
- App (amyloid beta precursor protein): colocalizes with, ISO | located in, IDA PMID:16301330; IEA
- Asic2 (acid-sensing ion channel 2): located in, IDA (part of bipolar neuron; part of cochlear ganglion) PMID:15537887
- Atcay (ATCAY kinesin light chain interacting caytaxin): located in, IDA PMID:19861499; IEA; ISO
- Atp13a2 (ATPase type 13A2): located in, IDA (part of cerebral cortex neuron) PMID:22186024; IEA; ISO
- Atp1a2 (ATPase, Na+/K+ transporting, alpha 2 polypeptide): located in, IDA (part of brain) PMID:12458206; IDA (part of amygdala; part of neuropil; part of piriform cortex; part of neuropil) PMID:12805306
- Atp7a (ATPase, copper transporting, alpha polypeptide): located in, IDA (part of CNS neuron (sensu Vertebrata); part of hippocampus) PMID:15634787; IEA
- Baiap2 (brain-specific angiogenesis inhibitor 1-associated protein 2): located in, IDA (part of hippocampal neuron) PMID:21795692
- Bcl11b (B cell leukemia/lymphoma 11B): located in, IDA PMID:25100583
- Braf (B-Raf proto-oncogene, serine/threonine kinase): located in, IDA (part of CNS neuron (sensu Vertebrata); part of medulla oblongata lateral wall) PMID:16980614
- C9orf72 (C9orf72, member of C9orf72-SMCR8 complex): is active in, IBA | located in, IDA PMID:26408000
- Calb1 (calbindin 1): located in, IDA (part of Purkinje cell) PMID:10989258; IDA (part of retina horizontal cell) PMID:12115694; IDA PMID:24466353
- Calca (calcitonin/calcitonin-related polypeptide, alpha): located in, IDA (part of sensory neuron; part of bladder) PMID:11466438
- Cd2ap (CD2-associated protein): is active in, IMP PMID:27076424
- Chat (choline O-acetyltransferase): is active in, IBA | located in, IDA (part of neuron; part of corpus striatum) PMID:12115678
- Cln3 (CLN3 lysosomal/endosomal transmembrane protein, battenin): located in, IDA PMID:11590129; ISS; IEA; ISO
- Cntn2 (contactin 2): located in, IDA (part of retinal ganglion cell; part of retina) PMID:18650339; IDA (part of retinal ganglion cell; part of neural retina) PMID:18650339
- Cntnap2 (contactin associated protein-like 2): is active in, IMP PMID:25918374
- Cpeb3 (cytoplasmic polyadenylation element binding protein 3): is active in, IBA | located in, IDA PMID:22711986; ISO
- Cpne5 (copine V): located in, IDA (part of neuron; part of embryo) PMID:18250453
- Cux1 (cut-like homeobox 1): located in, IDA PMID:25100583
- Cx3cl1 (C-X3-C motif chemokine ligand 1): located in, IDA (part of CA1 field of hippocampus) PMID:12815711; ISO
- Cxadr (coxsackie virus and adenovirus receptor): located in, IDA (part of hippocampal neuron) PMID:10814828; ISO
- Cyfip1 (cytoplasmic FMR1 interacting protein 1): is active in, IBA | located in, IDA PMID:11438699
- Cygb (cytoglobin): located in, IDA PMID:14660570
- Dcx (doublecortin): located in, IDA PMID:23861879; IDA PMID:24367100; IEA; ISS; 1 more
- Diaph1 (diaphanous related formin 1): located in, IDA PMID:18572016
- Dtnbp1 (dystrobrevin binding protein 1): is active in, IBA | located in, ISS; ISO
- Epha8 (Eph receptor A8): located in, IDA PMID:17875921
- Fam107a (family with sequence similarity 107, member A): is active in, IBA | located in, IDA (part of central nervous system) PMID:20298674; IDA (part of peripheral nervous system) PMID:20298674; IDA PMID:21969592; ISO
- Fgf13 (fibroblast growth factor 13): located in, IDA PMID:22726441
- Fmr1 (fragile X messenger ribonucleoprotein 1): is active in, IBA | located in, IEA; ISO
- Frmd7 (FERM domain containing 7): located in, IDA PMID:19892780; IEA
- Gabbr2 (gamma-aminobutyric acid type B receptor subunit 2): located in, IDA PMID:15013631
- Glra1 (glycine receptor, alpha 1 subunit): located in, IDA PMID:24801766
- Gria1 (glutamate receptor, ionotropic, AMPA1 (alpha 1)): located in, IDA PMID:21558424; ISO
- Gria2 (glutamate receptor, ionotropic, AMPA2 (alpha 2)): located in, IDA PMID:21558424
- Grin2a (glutamate receptor, ionotropic, NMDA2A (epsilon 1)): located in, IDA PMID:21558424; ISO | part of, IMP PMID:21558424; IMP PMID:21664258
- Grin2b (glutamate receptor, ionotropic, NMDA2B (epsilon 2)): located in, IDA (part of hippocampal neuron) PMID:21795692; ISO; IEA
- Grip1 (glutamate receptor interacting protein 1): located in, IDA PMID:15207857
- Grm1 (glutamate receptor, metabotropic 1): located in, IDA (part of hippocampal neuron) PMID:21795692; ISO
- Grm2 (glutamate receptor, metabotropic 2): located in, IDA (part of neuron) PMID:12074840
- Grm3 (glutamate receptor, metabotropic 3): located in, IDA (part of neuron) PMID:12074840
- Grm4 (glutamate receptor, metabotropic 4): located in, IDA PMID:21795692
- Grm5 (glutamate receptor, metabotropic 5): located in, IDA (part of hippocampal neuron) PMID:21795692; ISO
- Grp (gastrin releasing peptide): located in, IDA PMID:26855425; IEA
- Hdac6 (histone deacetylase 6): located in, IDA (part of cerebral cortex neuron) PMID:24113571
- Hmgb1 (high mobility group box 1): located in, IDA (part of brain) PMID:12609598
- Homer1 (homer scaffolding protein 1): located in, IDA (part of hippocampal neuron) PMID:21795692 | part of, IMP PMID:21664258
- Hycc1 (hyccin PI4KA lipid kinase complex subunit 1): located in, IDA (part of peripheral nervous system neuron) PMID:22461884
- Inpp5k (inositol polyphosphate 5-phosphatase K): is active in, IBA | located in, ISS; IEA; ISO
- Iqgap1 (IQ motif containing GTPase activating protein 1): located in, IGI with Pafah1b1 (part of neuron) PMID:16369480; ISS; ISO; IEA
- Kcnq1 (potassium voltage-gated channel, subfamily Q, member 1): is active in, IMP PMID:20368164
- Kif1a (kinesin family member 1A): located in, IDA PMID:17360631; IEA
- Kif3a (kinesin family member 3A): located in, IDA PMID:17360631
- Kif5a (kinesin family member 5A): located in, IDA PMID:16301330; IDA PMID:17360631; IEA
- Kif5b (kinesin family member 5B): located in, IDA PMID:16301330; IEA
- Kif5c (kinesin family member 5C): located in, IDA PMID:16301330; IEA
- Klc1 (kinesin light chain 1): located in, IDA PMID:16301330
- Klc2 (kinesin light chain 2): located in, IDA PMID:16301330
- Klc3 (kinesin light chain 3): located in, IDA PMID:16301330
- Klhl14 (kelch-like 14): is active in, IBA | located in, IDA PMID:19535332
- Limk1 (LIM domain kinase 1): is active in, IBA | located in, IDA PMID:16204183
- Maco1 (macoilin 1): located in, IDA PMID:15255972
- Map2 (microtubule-associated protein 2): located in, IDA PMID:18359573; IDA (part of brain) PMID:22523538; IDA (part of spinal cord) PMID:22523538; IDA (part of tail dorsal root ganglion) PMID:22523538; 2 more
- Map7d2 (MAP7 domain containing 2): located in, IDA PMID:35470240; IEA
- Mapk8 (mitogen-activated protein kinase 8): located in, IDA PMID:29078390
- Mapk8ip1 (mitogen-activated protein kinase 8 interacting protein 1): located in, IDA PMID:16301330
- Mast1 (microtubule associated serine/threonine kinase 1): located in, IDA PMID:30449657
- Mpst (mercaptopyruvate sulfurtransferase): located in, IDA PMID:18855522
- Myh10 (myosin, heavy polypeptide 10, non-muscle): located in, IDA (part of Purkinje cell; part of cerebellum Purkinje cell layer) PMID:16481398
- Myo10 (myosin X): located in, IDA (part of neuron) PMID:16371656
- Myo1d (myosin ID): located in, IDA (part of Purkinje cell layer of cerebellar cortex) PMID:22284616
- Ncdn (neurochondrin): located in, IDA PMID:18572016
- Nefl (neurofilament, light polypeptide): located in, IDA (part of neuron) PMID:11834298; IDA PMID:19646951
- Nefm (neurofilament, medium polypeptide): located in, IDA PMID:21884692; IDA PMID:23861879
- Neu4 (sialidase 4): located in, IDA PMID:22393058; IEA
- Nf2 (neurofibromin 2): located in, IDA PMID:25433207
- Nmb (neuromedin B): located in, IDA PMID:26855425; IEA
- Npr2 (natriuretic peptide receptor 2): is active in, IDA PMID:23127564
- Npy5r (neuropeptide Y receptor Y5): is active in, IBA | located in, IDA (part of hypothalamus) PMID:24316073
- Nrp1 (neuropilin 1): located in, IDA (part of cortical intermediate zone; part of cortical plate) PMID:22683681; IEA
- Nrsn1 (neurensin 1): is active in, IBA | located in, IDA PMID:12445626; IEA
- P2rx3 (purinergic receptor P2X, ligand-gated ion channel, 3): located in, IDA (part of sensory neuron; part of bladder) PMID:11466438
- Pacrg (PARK2 co-regulated): is active in, IBA | located in, IDA PMID:14532270; IEA; ISO
- Park7 (Parkinson disease (autosomal recessive, early onset) 7): located in, IDA (part of cerebral cortex neuron) PMID:24947010; IEA
- Pi4k2a (phosphatidylinositol 4-kinase type 2 alpha): located in, IDA PMID:21998198; ISS; IEA; ISO
- Pick1 (protein interacting with C kinase 1): is active in, IBA | located in, ISS; ISO
- Pou4f1 (POU domain, class 4, transcription factor 1): located in, IDA (part of neuron) PMID:19906978
- Prkn (parkin RBR E3 ubiquitin protein ligase): located in, IDA (part of CNS neuron (sensu Vertebrata); part of brain) PMID:11675120; IEA; ISO
- Prrt2 (proline-rich transmembrane protein 2): located in, ISO PMID:26797119
- Pten (phosphatase and tensin homolog): is active in, IDA PMID:21664258 | part of, IMP PMID:21664258
- Ptgs2 (prostaglandin-endoperoxide synthase 2): is active in, IBA | located in, IDA (part of retina) PMID:12355421; IEA; ISO PMID:12355421
- Ptprf (protein tyrosine phosphatase receptor type F): located in, IDA PMID:11438588; IDA PMID:21976490
- Rab21 (RAB21, member RAS oncogene family): located in, IDA PMID:19745841; IEA; ISO
- Rac3 (Rac family small GTPase 3): is active in, IBA | located in, IEA; ISO PMID:16525025
- Rack1 (receptor for activated C kinase 1): located in, IDA (part of cerebral cortex neuron) PMID:24947010
- Rap1a (Rap1a member of RAS oncogene family): located in, IDA PMID:22732430
- Rap1gap2 (RAP1 GTPase activating protein 2): located in, IDA PMID:22732430
- Rph3a (rabphilin 3A): is active in, IBA | located in, ISS
- Rtn4r (reticulon 4 receptor): located in, IDA PMID:22923615
- Septin7 (septin 7): located in, IDA (part of cerebral cortex neuron) PMID:24113571
- Shank1 (SH3 and multiple ankyrin repeat domains 1): located in, IDA (part of hippocampal neuron) PMID:21795692
- Shank2 (SH3 and multiple ankyrin repeat domains 2): located in, IDA (part of hippocampal neuron) PMID:21795692
- Shank3 (SH3 and multiple ankyrin repeat domains 3): located in, IDA (part of hippocampal neuron) PMID:21795692
- Slc12a5 (solute carrier family 12, member 5): is active in, IBA | located in, IEA; ISO
- Slc18a3 (solute carrier family 18 (vesicular monoamine), member 3): located in, IDA (part of neuron; part of neocortex) PMID:12074840; IDA (part of neuron; part of hippocampus) PMID:12074840
- Slc1a3 (solute carrier family 1 (glial high affinity glutamate transporter), member 3): located in, IDA PMID:20531390; ISO
- Slc30a3 (solute carrier family 30 (zinc transporter), member 3): located in, IDA PMID:21998198
- Slc32a1 (solute carrier family 32 (GABA vesicular transporter), member 1): located in, IDA (part of retina horizontal cell) PMID:12115694; IEA; ISO PMID:12115694
- Slc4a8 (solute carrier family 4 (anion exchanger), member 8): located in, IDA PMID:18359573; ISO; IEA
- Snap25 (synaptosomal-associated protein 25): located in, IDA PMID:14622145; ISO
- Spink2 (serine peptidase inhibitor, Kazal type 2): located in, IDA (part of retinal ganglion cell) PMID:24699552
- Stau1 (staufen double-stranded RNA binding protein 1): is active in, IBA | located in, IDA (part of hippocampal neuron; part of CA2 pyramidal cell layer) PMID:23821644; IEA
- Stmn2 (stathmin-like 2): is active in, IBA | located in, ISS; IEA; ISO
- Stx1a (syntaxin 1A (brain)): located in, IDA (part of neuron; part of hippocampus) PMID:15935055; IEA; ISO PMID:12115694
- Sv2a (synaptic vesicle glycoprotein 2a): is active in, IDA PMID:21664258; IBA
- Syp (synaptophysin): located in, IDA (part of cerebral cortex neuron) PMID:21307259; IEA; ISO | part of, IMP PMID:21664258
- Syt1 (synaptotagmin I): located in, IDA PMID:14622145; IDA PMID:15197251; IDA (part of cerebral cortex neuron) PMID:21307259
- Syt4 (synaptotagmin IV): located in, IDA PMID:15197251; ISO; IEA
- Syt5 (synaptotagmin V): located in, IDA PMID:15197251
- Taok2 (TAO kinase 2): located in, IDA (part of cortical intermediate zone; part of cortical plate) PMID:22683681
- Tenm2 (teneurin transmembrane protein 2): is active in, IBA | located in, ISS; ISO
- Tenm4 (teneurin transmembrane protein 4): is active in, IBA | located in, IDA PMID:22915103
- Th (tyrosine hydroxylase): located in, IDA (part of neuron; part of neocortex) PMID:12074840; IDA (part of neuron; part of hippocampus) PMID:12074840; IDA PMID:23680462; IEA; 1 more
- Tnn (tenascin N): located in, IDA PMID:12812753
- Tph2 (tryptophan hydroxylase 2): is active in, IBA | located in, IDA (part of neuron) PMID:19906978
- Tpm3 (tropomyosin 3, gamma): located in, IDA (part of neuron) PMID:15888546
- Trpv1 (transient receptor potential cation channel, subfamily V, member 1): located in, IDA (part of sensory neuron; part of bladder) PMID:11466438
- Tsga10 (testis specific 10): located in, IDA (part of neural crest derived neuron; part of neural tube) PMID:16643851
- Ubb (ubiquitin B): located in, IEA; ISO PMID:17571083
- Ufl1 (UFM1 specific ligase 1): located in, IDA PMID:20531390
- Ulk1 (unc-51 like kinase 1): located in, IDA (part of granule cell; part of cerebellum) PMID:10624947; IDA (part of granule cell) PMID:15014045
- Unc13a (unc-13 homolog A): located in, ISS
- Upf3a (UPF3 regulator of nonsense transcripts homolog A (yeast)): located in, IDA (part of hippocampal neuron; part of CA2 pyramidal cell layer) PMID:23821644
- Vamp7 (vesicle-associated membrane protein 7): located in, IDA PMID:19745841; IDA PMID:21998198; ISO
- Vim (vimentin): located in, IDA (part of brain subventricular zone) PMID:16052496
- Vps13a (vacuolar protein sorting 13A): is active in, IDA PMID:34884823
- Vps35 (VPS35 retromer complex component): located in, IMP (part of substantia nigra pars compacta; produced by midbrain dopaminergic neuron) PMID:26203154
- Wdr47 (WD repeat domain 47): located in, IDA (part of dorsal root ganglion) PMID:22523538; IDA (part of brain) PMID:22523538; IDA (part of spinal cord) PMID:22523538; IDA (part of neuron) PMID:29078390

Genes annotated directly: located in, IEA (30):
- Cdk5r1 (cyclin dependent kinase 5, regulatory subunit 1)
- Tbc1d24 (TBC1 domain family, member 24)
- Chl1 (cell adhesion molecule L1-like)
- Camkk2 (calcium/calmodulin-dependent protein kinase kinase 2, beta)
- Ptprs (protein tyrosine phosphatase receptor type S)
- Clstn1 (calsyntenin 1)
- Dbnl (drebrin-like)
- Aurka (aurora kinase A)
- Flrt1 (fibronectin leucine rich transmembrane protein 1)
- Cntnap3 (contactin associated protein-like 3)
- Rnf112 (ring finger protein 112)
- Scn9a (sodium channel, voltage-gated, type IX, alpha)
- Exoc3 (exocyst complex component 3)
- Cntnap5b (contactin associated protein-like 5B)
- Cntnap5a (contactin associated protein-like 5A)
- Cntnap5c (contactin associated protein-like 5C)
- Fat3 (FAT atypical cadherin 3)
- Sbf1 (SET binding factor 1)
- Hap1 (huntingtin-associated protein 1)
- Cntnap4 (contactin associated protein-like 4)
- Dnaaf4 (dynein axonemal assembly factor 4)
- Slc25a27 (solute carrier family 25, member 27)
- Unc5a (unc-5 netrin receptor A)
- Nrp2 (neuropilin 2)
- Ccdc120 (coiled-coil domain containing 120)
- Mecp2 (methyl CpG binding protein 2)
- Klc4 (kinesin light chain 4)
- Stx4a (syntaxin 4A (placental))
- Amigo1 (adhesion molecule with Ig like domain 1)
- Tiam2 (T cell lymphoma invasion and metastasis 2)

Genes annotated directly: located in, ISO (16):
- Prr7 (proline rich 7 (synaptic))
- Exoc4 (exocyst complex component 4)
- Arhgef7 (Rho guanine nucleotide exchange factor)
- Ppm1a (protein phosphatase 1A, magnesium dependent, alpha isoform)
- Ppp2r1a (protein phosphatase 2, regulatory subunit A, alpha)
- Kcnab2 (potassium voltage-gated channel, shaker-related subfamily, beta member 2)
- Abl1 (Abl proto-oncogene 1, non-receptor tyrosine kinase)
- Nrg1 (neuregulin 1)
- Cdk5 (cyclin dependent kinase 5)
- Slc12a2 (solute carrier family 12, member 2)
- Cdk5r2 (cyclin dependent kinase 5, regulatory subunit 2)
- Map1a (microtubule-associated protein 1 A)
- Actn4 (actinin alpha 4)
- Map6 (microtubule-associated protein 6)
- Cd200 (CD200 molecule)
- Stx3 (syntaxin 3)

Genes annotated directly: is active in, IBA (78):
Mchr1, Sstr4, Sstr5, Cadm1, Cthrc1, Stmn3, Inpp5j, Stmn4, Prlhr, Rgs6, Ptgs1, Rgs11, Sstr2, Rtn1, Npy1r, Oprk1, Vsig10, Igsf9b, Stmn1, Cacna1i, Rgs9bp, Vip, Gpr149, Ric3, Reln,
Cyfip2, Rtn3, Pcsk2, Cntn3, Napepld, Tmigd1, Npy6r, Nrsn2, Stau2, Git1, Ank1, Oprd1, Grin1, Ift20, Tenm1, Pcsk1, Rgs7, Cpeb2, Npbwr1, Rtn2, Fxr2, Cpeb1, Fxr1, Rgs9, Sstr1,
Crhr1, Kcnn1, Ncam1, Cacna1g, Ncam2, Cacna1h, Ocrl, Rtn4, Kif17, Sstr3, Kcnn4, Oprl1, Adcyap1, Bbs7, Tenm3, Bbs2, Cpeb4, Tph1, Ptgdr2, Cntn4, Npy4r, Rgs7bp, Inpp5b, Oprm1, Cdh2,
Kcnn3, Stmnd1, Cmklr2

Genes annotated directly: located in, IEA; ISO (11):
Cdc42, Gna12, Dvl1, Atf4, Psen1, Cdh13, Dctn1, Rab39b, Rit2, Slc6a3, Lrrk2

Genes annotated directly: is active in, IBA | located in, IEA (5):
- Dlg1 (discs large MAGUK scaffold protein 1)
- Dlg2 (discs large MAGUK scaffold protein 2)
- Dlg3 (discs large MAGUK scaffold protein 3)
- Dlg4 (discs large MAGUK scaffold protein 4)
- Slc6a4 (solute carrier family 6 (neurotransmitter transporter, serotonin), member 4)

Genes annotated directly: located in, ISS; IEA; ISO (10):
Avil, Cib1, Pnliprp2, Mark4, Gpm6a, Plppr1, Smn1, Rab13, Micall2, Ghsr

Genes annotated directly: located in, ISS; ISO (7):
Adgrl1, Rtn4rl2, Dnm2, Slc17a6, Nsmf, Rapgef2, Kif1b

Genes annotated directly: located in, ISO; IEA (5):
Syt11, Slc2a13, Lypd6, Pgrmc1, Grin3a
